Gene set: melanocyte differentiation
Species: Homo sapiens
Database: Harmonizome dataset GO Biological Process Annotations
Description: The process in which a relatively unspecialized cell acquires specialized features of a melanocyte. (Gene Ontology, GO_0030318)
Link: http://amigo.geneontology.org/amigo/term/GO:0030318
Set type: biological process
Association: gene-biological process associations from curated gene annotations
Measurement: association by literature curation

Genes (21):
HPS1, MEF2C, OCA2, SOX10, HPS4, BLOC1S6, KIT, LRMDA, EDN3, MYO5A, CITED1, EDNRB, MITF, USP13, BCL2, TYRP1, RAB27A, MLPH, HPS6, MREG, GLI3
